Organism: Homo sapiens
Source: ChEA3 tissue library, urinary
Content: genes co-expressed with the factor in samples of this tissue

Co-expressed genes (300):
OTOP3, SLC25A5P4, RP11-432M8.17, DUX4L7, TRIM49, TRIM53AP, RP11-432M8.11, RP11-432M8.9, DUX4L20, DUX4L22, DUX4L23, DUX4L24, RP11-432M8.12, TRIM49C, TRIM53CP, TRIM49D2, DUX4L8, SMCP, TRIM51BP, PITX1, HR, TRIM48, RP11-432M8.8, PRAMEF34P, TRIM49B,
NRARP, RHOV, KRT4, RP11-554D14.4, TRIM43B, RPL31P53, TRIM51G, RP13-177J6.1, RP13-177J6.2, CASP1P2, PRAMEF11, HES2, PRAMEF12, MBD3L2, LY6D, SCGB1A1, PRAMEF8, MBD3L3, VSNL1, SSU72P6, CTB-25J19.1, UBTFL7, PRAMEF15, RP11-321E2.13, PRAMEF2,
ADH7, TRIM43CP, MBD3L5, PRAMEF4, SSU72L5, LEUTX, RP11-107P7.1, KRT5, FOXL2, PKP1, PRAMEF28P, SFN, CDY5P, CDY9P, SSU72L6, PRAMEF7, PRYP3, PRAMEF13, PRAMEF9, PRAMEF20, AC007742.3, ELOCP26, KRT15, OLFM4, PRAMEF6,
CARD18, PRAMEF27, RP11-432M8.13, PRAMEF36P, PRAMEF25, RNASEH2CP1, BARX2, H3C11, FABP12, GUCY2D, CYMP, AC010677.5, FABP5P7, PRAMEF10, TRIM29, TRIM43, RP11-368J22.2, RP11-163O19.10, FOXN1, RP11-69L16.6, SSU72L4, LYPD3, PRY, CT45A10, GJB5,
PRAMEF5, SACK1C, DSG3, KHDC1L, S100A9, MBD3L4, CRYBG2, PRYP2, LGALS7B, ALOX15B, RP11-61D1.2, ZNF750, CLEC2A, RP11-143E21.1, RP11-191A15.1, NOTCH1, PGBDF, VN1R21P, ANXA8L1, H3C4, PRSS12, TRIM49D1, SPRR2C, SSU72L2, ZNF385A,
CPA6, REEP4, GM2A, GBP6, DSC3, RP11-343B22.2, HS3ST6, RARG, AC012078.2, SOX15, RP1-85D24.1, RP11-347H15.1, FABP5, PRAMEF33, SLC9A3P2, PITPNM3, RP13-362E11.3, CICP19, CYCSP6, RPS2P25, CRABP2, SSU72L1, TRIM53BP, GM2AP1, MMP28,
DBX2, SERPINB3, KRT6B, NMU, S100A8, PGLYRP3, PLA2G5, TRIM51FP, OR7M1P, ARHGEF19, SH3PXD2A, PRAMEF14, AC087651.1, TRIM64, CELSR2, RP11-373A6.1, PRAMEF26, TMEM79, LGI3, PCDHB8, DSP, TRIM51, PKP3, CALML3, PLA2G2A,
KRT13, ANXA8, GABRQ, RP1-20N18.10, CAPNS1P1, USH1G, CTC-830E23.1, CARD17P, TBCD, NECTIN1, LAD1, RP6-14C6.3, ALDH3B2, MDGA1, P2RY2, RP11-754I20.1, CAMSAP1, H1-5, SULT2B1, CASP1, TP53AIP1, S100A14, TRIM51CP, RP11-48O20.5, ANXA1,
SAGE1, HTR3A, TINCR, MREG, TFAP2E, VPS18, DUX4L4, CUL9, HSPB1, IRX5, INPP5D, KCNK7, RIPK3, CT45A5, ADCY7, BNC1, RP11-432M8.16, TMEM229B, FXYD5, KRT16, SNAI1P1, H2BC14, BICD2, MALL, CLCA3P,
CAPNS2, GRAMD4P4, PGD, MYBPHL, CSTA, PRAMEF1, RHOD, H3C3, KRT84, ADAMTSL5, OTOP2, IPPK, EPHA1, ARHGEF37, FRMD8, PERP, DUOX1, SPESP1, RP5-1033K19.2, ZBTB7B, RP11-321E2.10, ANKRD30BL, MICALL1, RP3-393B19.1, CDC42EP1,
ZNF185, RP11-735A19.2, SMARCE1P2, NOTCH3, NCK2, PRAMEF18, TUBB3P1, CERS3, UBTFL1, ABTB3, ZNF219, LRATD1, RP11-131M6.3, RAPGEFL1, ZBTB7C, RP11-471M2.4, HK1, PRICKLE3, POU2AF3, GALNT5, GNA15, KHDC1P1, RP11-72M10.2, CDCA4P2, SYTL1,
CENPW, A2ML1, GJB3, TTC22, GPC1, HNRNPCL2, PACSIN3, FXYD6P1, NIBAN2, S100A16, RP11-548K12.7, PHLDA3, SRY, MTND5P40, CLCA2, SLC1A3, ARHGEF34P, IGLL4P, MKNK2, H3C12, RP11-572H4.1, PLEKHN1, AC004951.5, RYR1, RAB7B

Transcription factor: MSGN1 (mesogenin 1)
